Organism: Homo sapiens
Source: Probes & Drugs

Targets (5):
- CYP2C19 (cytochrome P450 family 2 subfamily C member 19): biochemical pActivity 5.04
- CYP2D6 (cytochrome P450 family 2 subfamily D member 6 (gene/pseudogene)): biochemical pActivity 4.75
- CYP2C9 (cytochrome P450 family 2 subfamily C member 9): biochemical pActivity 5.54
- KDR (kinase insert domain receptor): biochemical pActivity 8.12
- CYP3A4 (cytochrome P450 family 3 subfamily A member 4): biochemical pActivity 5.37

Compound: PD084463
